Organism: Homo sapiens
Source: PTMsigDB
Category: kinase substrate sites from in vitro kinase-to-phosphosite screens

Substrates and sites (35):
- ACP1 (acid phosphatase 1): Y132
- BCAR1 (BCAR1 scaffold protein, Cas family member): Y280
- BCR (BCR activator of RhoGEF and GTPase): Y246
- CDC5L (cell division cycle 5 like): Y459
- DDX39A (DExD-box helicase 39A): Y13
- DLG1 (discs large MAGUK scaffold protein 1): Y709
- DPF2 (double PHD fingers 2): Y172
- DYNC1LI2 (dynein cytoplasmic 1 light intermediate chain 2): Y107
- DYRK1A (dual specificity tyrosine phosphorylation regulated kinase 1A): Y136
- EMD (emerin): Y94
- ENO1 (enolase 1): Y189
- GSK3A (glycogen synthase kinase 3 alpha): Y279
- HNRNPLL (heterogeneous nuclear ribonucleoprotein L like): Y34
- HSP90AB1 (heat shock protein 90 alpha family class B member 1): Y484; Y485
- HSPA8 (heat shock protein family A (Hsp70) member 8): Y431
- HSPD1 (heat shock protein family D (Hsp60) member 1): Y385
- HSPE1 (heat shock protein family E (Hsp10) member 1): Y76
- HTATSF1 (HIV-1 Tat specific factor 1): Y650
- INPPL1 (inositol polyphosphate phosphatase like 1): Y1135
- IPO8 (importin 8): Y598
- IRS2 (insulin receptor substrate 2): Y632
- NBN (nibrin): Y679
- NUCKS1 (nuclear casein kinase and cyclin dependent kinase substrate 1): Y26
- PARD3 (par-3 family cell polarity regulator): Y1043
- PLCG1 (phospholipase C gamma 1): Y771
- PLEC (plectin): Y3225
- PNP (purine nucleoside phosphorylase): Y249
- PPIP5K1 (diphosphoinositol pentakisphosphate kinase 1): Y267
- PSMC1 (proteasome 26S subunit, ATPase 1): Y439
- PTK2 (protein tyrosine kinase 2): Y397; Y407
- RP9 (RP9 pre-mRNA splicing factor): Y142
- RPAP3 (RNA polymerase II associated protein 3): Y90
- RPS11 (ribosomal protein S11): Y55
- SF3A3 (splicing factor 3a subunit 3): Y479
- ZC3H18 (zinc finger CCCH-type containing 18): Y130

Kinase: PTK2.FAK (protein tyrosine kinase 2)
